Transcription factor: ZNF846 (zinc finger protein 846)
Species: Homo sapiens
Database: ChEA3 tissue library, upper GI
Content: genes co-expressed with the factor in samples of this tissue

Co-expressed genes (300):
CNTNAP3P1 MYH4 RARS1P1 RPL36AP10 KIF25 RP3-337H4.6 CREB3L2 CSPG5 SSX2IP SDAD1 RP11-456P18.2 RP11-824M15.3 AC079922.2 RPL10P14 FDX2 RP11-266L9.4 BRAF SMIM11B OR2A4 STIM2 TMEM260 PRSS37 DHRS11 SLF2 STPG4
SHROOM2 TBX19 NOS2P3 GASK1A RPS4X DNAJC11 GLULP5 SMPD1 JAGN1 RTN4IP1 ZNF799 GOLGA6L22 RPL37 C10orf55 DPH1 AC006335.11 C4orf51 TSPAN33 CASQ1 PRR16 PTGER1 AANAT PTCD1 HHLA1 CENPQ
C8orf82 WDCP SLC26A11 IL27RA KBTBD12 TRIM60 PRPF40B IRF8 PPAT RPL18A POLA2 SH2B2 GPR12 NAV1 HYI ADORA2A CD320 ODCP CEP162 FBRSL1 NKAPL CDH13 SPIN2B TAS2R30 TP53INP1
CRTAM LGALSL PCIF1 PLEKHH2 CASP1 RPL23AP66 RP11-170N16.2 AGTPBP1 PHF11 RP4-706A16.3 NFATC2 POLL AIG1 RP11-34P13.15 P2RY8 ZNF71 UNKL ADAMTS16 KLRG1 ACSF3 UBA7 ELP1 FAM168A H6PD AP4M1
GOLGA6L10 TIPIN BLOC1S4 DDX25 PHETA1 PLEKHF2 SOX4 AP000350.6 CALN1 LL0XNC01-116E7.1 RPS16P8 RP11-434D2.9 IKBIP PRKAG1 ADISSP ISLR2 SETDB2 TGFB2 DTNB GNPAT TOE1 DHX34 NFAM1 TEDC2 PTS
RP11-504P24.3 GLIPR1L2 ZNF496 PARD6A LRRTM2 IGDCC4 XXBAC-B444P24.10 PKIB HOXB4 TRAM1L1 CH17-472G23.2 SUV39H2 DPT IAPP SPRED1 HDHD3 MGA CDCA7L FNDC9 SPRED3 WIPF1 PREX1 RCCD1 IL17RA RP11-490G8.1
AC096949.1 ECD H1-1 NHEJ1 RPS8P3 GREB1 GRK4 MPHOSPH10 QDPR MPP3 RP11-364B14.3 RP11-766F14.2 SNX29P2 PRSS12 RHOU TEX21P ELP4 RP6-159A1.2 CLEC10A SYNGR1 HRH3 E2F3P2 CEACAM4 ANKRD26P3 HUNK
PHAX L3MBTL2 OR7E106P CLEC4M MRM3 USHBP1 ZNHIT3 CTD-2410N18.5 TCF7L2 RPL5 MED8 RP11-129H15.4 RDH13 COQ10A LY96 GPANK1 SETP11 TRH XRN1 HNRNPCP6 CREM CAMK1 ADAP2 TCEAL7 RPS17P5
STT3A ITGAL MBD3 KCNQ5 LILRB3 AP000347.4 MRPS31P5 C3orf18 SUB1P1 CCL16 KCNA3 MTND4P30 RP11-122G18.9 WRAP73 RPS23P1 MTA3 USP47 MMP19 SOD1 NPM1P51 FZD2 RP11-2G17.1 RIPK3 RPS29 MTM1
IAH1 NR4A3 ZNF467 PROS1 RNASEK-C17orf49 CATSPERQ SACM1L RPL5P17 NAIF1 RP5-836E8.1 NBPF8 PITPNC1 CBL SLC25A40 ISCA2 EIF3F SAMSN1 GAPDHP64 CTC-454I21.3 SHROOM4 LRRFIP2 AC241377.1 ERC2 RP11-209A2.1 TTC38
ABHD12B RILP TMEM179 AGO3 EHMT1 RIC1 KIAA1586 DPPA2 ECEL1P2 RP11-529A4.7 FTLP3 LY86 PRTG IL18RAP TBC1D24 ZNF728 ARRDC3 CDC42EP2 FAR2 GTF3A TMEM210 ACTL6B CTD-2179L22.1 SLC25A18 SLC10A4
HSPD1P10 GPN3 SLC10A7 ASB1 RP11-114H7.1 PICK1 ADAM28 SBF2 CCL3L3 GOLGA6L9 H2BC6 GPATCH2L NCF1C DOCK8-AS1 CNOT3 CALHM6 CFAP20 STMN2 COX19 RD3 ZSWIM5 PIDD1 CCBE1 DNAJB1 GRIK4
